InterPro Predicted Protein Domain Annotations
Organism: Homo sapiens
Source: Harmonizome
Protein domains predicted for gene products based on sequence similarity to known domain signatures

Schlafen family member 11: SLFN11
RNA-binding domain, S1, IF1 type: EIF1AD, EIF1AX, EIF1AY
Cytoskeleton-associated protein 2 family: CKAP2, CKAP2L
RNA-binding motif protein 8: RBM8A
Intercellular adhesion molecule 2: ICAM2
ATPase, V1 complex, subunit B: ATP6V1B1, ATP6V1B2
Myosin-binding domain: VEZT
Sm-like protein Lsm6/SmF: SNRPF
ATP:guanido phosphotransferase, N-terminal: CKB, CKM, CKMT1B, CKMT2
Copper type II, ascorbate-dependent monooxygenase, histidine-cluster-2 conserved site: DBH, PAM
GPCR, family 3, gamma-aminobutyric acid receptor, type B: GABBR1, GABBR2, GPR156
Emopamil-binding protein: EBP, EBPL
Ribosomal protein L15, bacterial-type: MRPL15
Ribose-phosphate diphosphokinase: PRPS1, PRPS1L1, PRPS2, PRPSAP1, PRPSAP2
Ribosomal protein L15e, conserved site: RPL15
Tetratricopeptide, MLP1/MLP2-like: TPR
Phosphoadenosine phosphosulphate reductase: FLAD1
Amyotrophic lateral sclerosis 2 chromosomal region candidate gene 12 protein, mammalian: FLACC1
Glucose-inhibited division protein A-related: MTO1
Gamma-aminobutyric-acid A receptor, alpha 3 subunit: GABRA3
Arginine repressor C-terminal-like domain: MRRF, TOP2A, TOP2B
DNA topoisomerase, type IA, DNA-binding domain: TOP3A, TOP3B
Sclerostin/Sclerostin domain-containing protein 1: SOST, SOSTDC1
Transcription factor AF4/FMR2: AFF1, AFF2, AFF3, AFF4
Tubby C-terminal-like domain: PLSCR5, TUB, TULP1, TULP2, TULP3, TULP4
Kinesin light chain: KLC1, KLC2, KLC3, KLC4
Lysyl oxidase, conserved site: LOX, LOXL1, LOXL2, LOXL3, LOXL4
Potential DNA-binding domain: INO80D, KANSL2
Tumour necrosis factor receptor 9: TNFRSF9
Leucine-rich repeat-containing protein 16B: CARMIL3
